ADGRG5 IDG GPCR ARCHS4 coexpression
Homo sapiens, Enrichr library ARCHS4 IDG Coexp

Set type: genes whose expression correlates most with the named gene across public RNA-seq samples
Resource: http://amp.pharm.mssm.edu/archs4

Genes (299):
PARP10 SIPA1 FES IKZF1 PSTPIP1 RP11-529J17.3 RNF167 STK10 SMAP2 LIME1 IL17RA YPEL3 ARHGAP4 TAP1 ARHGAP27 FERMT3 ARHGAP9 KLF13 HMGN2P23 VAC14 CYBC1 LIG1 TMSB4XP1 ARRB2 RIN3
IL2RG IL12RB1 STX3 DENND1C RNF166 CAP1P2 LRRC25 OSM PSD4 DOK3 CLC FLI1 RUNX3 CYTH4 HLA-C IL16 GZMOP HCG27 HLA-U UBA7 PNPLA1 TRBJ2-4 CIITA RPS26P35 TFEB
ADGRE5 ARRDC5 FGD3 ITGAL PLCB2 CORO1A WIPF1 RPL34P21 PREX1 HCLS1 SELL NCF1 RPL23AP89 TCN1 NFAM1 RASAL3 CARD11 AMZ2P2 PRKCD CDC42SE1 IRF5 S1PR4 TRBV20-1 ADCY7 FGR
SYK RPS26P11 RP11-797H7.1 P2RX1 RPL5P27 RASGRP2 GLIPR2 NOXA1 HCG4P8 PPIAP6 CD8A ZBTB32 TEPSIN AC006539.3 MYO9B ABTB1 ZDHHC18 BTF3P9 NCKAP1L ZFYVE27 SNX20 ATP6V1G1P3 FLOT2 NBEAL2 ADAM8
DPEP2 STXBP2 STK38 RP11-42D20.1 PFN1 RPL7P35 TGFB1 HTR1DP1 TBC1D19 RNASE2 B2M RP11-646D13.1 LRCH4 PPP1R18 MOB3A IL4 PTPRCAP TRBC2 IL2RB CCND3 TYK2 FCHO1 ATP5PBP3 GMIP TBC1D10C
PDLIM1P4 RP11-476B13.2 OSTF1 RP11-330H6.5 IRF8 CHKB RAC2 ARHGAP45 PIK3R6 NRROS VAV1 RHOG PRMT2IP CLDN20 EIF4A1P8 LSP1 RP11-29O13.1 CORO7 TMC6 NCF4 IRF9 ITGB2 CASP1P2 ABCA7 CYTH1
NKG7 CYBA C11orf21 PTK2B RCSD1 AKNA M6PR RPS6KA1 CD300A NCF1C SHKBP1 ZAP70 ALOX5AP ALOX5 VASP LAT2 GNAI2 ATP10D RFLNB AC013429.5 ATG16L2 SEPTIN6 RP11-10F11.4 SYTL1 LGALS9
DOCK2 LDLRAP1 HLA-B CD37 LAPTM5 P2RY8 C3orf86P CSK AOAH RGS14 LIMD2 TRAV8-3 PSMB9 ANKRD13D ATP2A3 TMC8 GSDMD GRK2 INSRR AKAP17A SAP25 MYO1G KLF2 VPS16 PSMB8
MLKL PLEKHA3P1 SIGLEC10 SPI1 CPA3 STAT6 ARHGDIB THEMIS2 LCP1 HSH2D RASSF5 KLRK1 GMFG RP11-43D4.2 ASCC2 RASSF1 SPN PRF1 SIRT1 TTC24 IQGAP2 GIMAP1 SELPLG HLA-E ICAM3
DENND3 GPSM3 NLRC5 FCGR3A PARVG EFHD2 PIK3CD TUBGCP4 JAK3 RP11-29H23.6 ARHGEF1 TSPAN32 TRAJ20 UNC13D IKBKGP1 LCP2 TRABD PTPN6 SH3BP1 KCNAB2 ARHGAP25 CD200R1L IL3RA HLA-A AC092664.1
SLC17A9 SEPTIN1 TRAF3IP3 FNBP1 AC002985.3 APBB1IP WAS ADGRE4P ARAP1 FAM78A ANP32AP1 RGS19 MYO1F EVI2B GRK6 BTK DOCK8 INPP5D YDJC ARHGAP30 FMNL1 ACAP1 TLCD3A RHEX CCDC88B
PTPRC CD53 CD3E TCIRG1 MYO15B VSIR SAMD3 SUN2 RNASE6 TRBV20OR9-2 PEAK3 CD52 SASH3 SMIM24 TNFRSF14 CSF2RB DEF6 SH2D1A CFP PSMB10 PRR13P3 RP11-4K3__A.3 TRBJ2-3 SEMA4D
